# DEEP WHITE MATTER HYPERINTENSITIES

Organism: Homo sapiens
Source: Enrichr library GWAS Catalog 2025
Set type: genes mapped to variants associated with a trait
Resource: https://www.ebi.ac.uk/gwas

Genes (23):
TRIM65, PPP2R5A, TNKS, FOXQ1, PPARGC1B, EFEMP1, TSEN54, TENM2, GFM2, EIPR1, DENND2B, SBF2, CDH11, PTK2, EVPL, SUMO2, GRB2, PRDM15, KLF13, RECQL5, LIMCH1, AP2S1, ARHGAP35
